regulation of ERBB signaling pathway
Sus scrofa, Gene Ontology annotations

Any process that modulates the frequency, rate or extent of ERBB signaling pathway.

Identifier: GO:1901184
Synonyms: regulation of EGF receptor family signaling pathway; regulation of ErbB signaling; regulation of ERBB signalling pathway
Parent terms: is a regulation of signal transduction
Regulates: regulates ERBB signaling pathway
Child terms with annotated genes: regulation of epidermal growth factor receptor signaling pathway (42); negative regulation of ERBB signaling pathway (14); positive regulation of ERBB signaling pathway (23); regulation of ERBB3 signaling pathway (1)
Aspect: biological process
Evidence codes: IBA biological aspect of ancestor

Genes annotated directly (1):
- SH3TC2 (SH3 domain and tetratricopeptide repeats 2): involved in, IBA

Further genes annotated to more specific terms (44):
ACP4, ADAM17, ADRA2A, AFAP1L2, AGT, ARHGEF2, CBL, CBLC, CCDC88A, CDH13, CNOT9, DGKD, EGFR, ERRFI1, FER, GPER1, HIP1, HIP1R, IFI6, ITGA1, MMP9, MVB12A, MVB12B, MVP, NEU3,
NUP62, PDE6G, PDE6H, PLAUR, PTPN12, PTPRJ, RALA, RALB, RHBDF1, RHBDF2, RNF115, RTN4, SACK1B, SHKBP1, SPRY1, SPRY2, SPRY3, TGFB1, ZFYVE28
